# DG(20:3n6/0:0/22:4n6)

Organism: Homo sapiens
Source: Harmonizome dataset HMDB Metabolites of Enzymes
Set type: metabolite
Association: protein-metabolite associations by manual literature curation
Measurement: association by literature curation

Genes (108):
- AGK (acylglycerol kinase)
- AKAP13 (A-kinase anchoring protein 13)
- ARAF (A-Raf proto-oncogene, serine/threonine kinase)
- ARHGAP29 (Rho GTPase activating protein 29)
- ARHGAP45 (Rho GTPase activating protein 45)
- ARHGEF2 (Rho/Rac guanine nucleotide exchange factor 2)
- ARHGEF28 (Rho guanine nucleotide exchange factor 28)
- AWAT1 (acyl-CoA wax alcohol acyltransferase 1)
- AWAT2 (acyl-CoA wax alcohol acyltransferase 2)
- BRAF (B-Raf proto-oncogene, serine/threonine kinase)
- CDC42BPA (CDC42 binding protein kinase alpha)
- CDC42BPB (CDC42 binding protein kinase beta)
- CDC42BPG (CDC42 binding protein kinase gamma)
- CDIPT (CDP-diacylglycerol--inositol 3-phosphatidyltransferase)
- CDS1 (CDP-diacylglycerol synthase 1)
- CDS2 (CDP-diacylglycerol synthase 2)
- CEL (carboxyl ester lipase)
- CHPT1 (choline phosphotransferase 1)
- CIT (citron rho-interacting serine/threonine kinase)
- DAGLA (diacylglycerol lipase alpha)
- DAGLB (diacylglycerol lipase beta)
- DEF8 (differentially expressed in FDCP 8 homolog)
- DGAT1 (diacylglycerol O-acyltransferase 1)
- DGAT2 (diacylglycerol O-acyltransferase 2)
- DGAT2L6 (diacylglycerol O-acyltransferase 2 like 6)
- DGKA (diacylglycerol kinase alpha)
- DGKB (diacylglycerol kinase beta)
- DGKD (diacylglycerol kinase delta)
- DGKE (diacylglycerol kinase epsilon)
- DGKG (diacylglycerol kinase gamma)
- DGKH (diacylglycerol kinase eta)
- DGKI (diacylglycerol kinase iota)
- DGKK (diacylglycerol kinase kappa)
- DGKQ (diacylglycerol kinase theta)
- GAL3ST1 (galactose-3-O-sulfotransferase 1)
- GMIP (GEM interacting protein)
- KSR1 (kinase suppressor of ras 1)
- KSR2 (kinase suppressor of ras 2)
- LIPC (lipase C, hepatic type)
- LIPE (lipase E, hormone sensitive type)
- LIPF (lipase F, gastric type)
- LIPG (lipase G, endothelial type)
- LPL (lipoprotein lipase)
- MOGAT1 (monoacylglycerol O-acyltransferase 1)
- MOGAT2 (monoacylglycerol O-acyltransferase 2)
- MOGAT3 (monoacylglycerol O-acyltransferase 3)
- MYO9B (myosin IXB)
- PCYT1A (phosphate cytidylyltransferase 1A, choline)
- PGS1 (phosphatidylglycerophosphate synthase 1)
- PITPNM1 (phosphatidylinositol transfer protein membrane associated 1)
- PLCB1 (phospholipase C beta 1)
- PLCB2 (phospholipase C beta 2)
- PLCB3 (phospholipase C beta 3)
- PLCB4 (phospholipase C beta 4)
- PLCD1 (phospholipase C delta 1)
- PLCD3 (phospholipase C delta 3)
- PLCD4 (phospholipase C delta 4)
- PLCE1 (phospholipase C epsilon 1)
- PLCG1 (phospholipase C gamma 1)
- PLCG2 (phospholipase C gamma 2)
- PLCH1 (phospholipase C eta 1)
- PLCH2 (phospholipase C eta 2)
- PLCZ1 (phospholipase C zeta 1)
- PLEKHM1 (pleckstrin homology and RUN domain containing M1)
- PLEKHM3 (pleckstrin homology domain containing M3)
- PLPP1 (phospholipid phosphatase 1)
- PLPP2 (phospholipid phosphatase 2)
- PLPP3 (phospholipid phosphatase 3)
- PNLIP (pancreatic lipase)
- PNLIPRP1 (pancreatic lipase related protein 1)
- PNLIPRP2 (pancreatic lipase related protein 2 (gene/pseudogene))
- PNLIPRP3 (pancreatic lipase related protein 3)
- PNPLA2 (patatin like domain 2, triacylglycerol lipase)
- PNPLA3 (patatin like domain 3, 1-acylglycerol-3-phosphate O-acyltransferase)
- PNPLA4 (patatin like domain 4, phospholipase and triacylglycerol lipase)
- PRKCA (protein kinase C alpha)
- PRKCB (protein kinase C beta)
- PRKCD (protein kinase C delta)
- PRKCE (protein kinase C epsilon)
- PRKCG (protein kinase C gamma)
- PRKCH (protein kinase C eta)
- PRKCI (protein kinase C iota)
- PRKCQ (protein kinase C theta)
- PRKCZ (protein kinase C zeta)
- PRKD1 (protein kinase D1)
- PRKD2 (protein kinase D2)
- PRKD3 (protein kinase D3)
- RAF1 (Raf-1 proto-oncogene, serine/threonine kinase)
- RAPGEF2 (Rap guanine nucleotide exchange factor 2)
- RASGRP1 (RAS guanyl releasing protein 1)
- RASGRP2 (RAS guanyl releasing protein 2)
- RASGRP4 (RAS guanyl releasing protein 4)
- RASSF1 (Ras association domain family member 1)
- ROCK1 (Rho associated coiled-coil containing protein kinase 1)
- ROCK2 (Rho associated coiled-coil containing protein kinase 2)
- SGMS1 (sphingomyelin synthase 1)
- SGMS2 (sphingomyelin synthase 2)
- SLC27A1 (solute carrier family 27 member 1)
- STAC3 (SH3 and cysteine rich domain 3)
- TNS2 (tensin 2)
- TRPC3 (transient receptor potential cation channel subfamily C member 3)
- TRPC6 (transient receptor potential cation channel subfamily C member 6)
- TRPC7 (transient receptor potential cation channel subfamily C member 7)
- UNC13A (unc-13 homolog A)
- UNC13B (unc-13 homolog B)
- UNC13C (unc-13 homolog C)
- VAV2 (vav guanine nucleotide exchange factor 2)
- VAV3 (vav guanine nucleotide exchange factor 3)

Link: http://www.hmdb.ca/metabolites/HMDB56324
